right aortic arch
Mus musculus (genes given as human orthologs), Harmonizome dataset MPO Gene-Phenotype Associations

Aorta descends on right instead of on the left. (Human Phenotype Ontology, HP_0012020)

Link: http://www.informatics.jax.org/searches/Phat.cgi?id=MP:0004158
Set type: phenotype
Association: gene-phenotype associations from phenotyping studies of knockout mice
Measurement: association by various assays depending on phenotype

Genes (38):
ALDH1A2, AP2B1, ATMIN, CFC1, CHRD, CITED2, CPLANE1, CXCR4, DNAAF3, DNAH11, DNAH5, FUZ, GBX2, HOXA1, IFT140, INVS, JUN, LEFTY1, LRP2, LTBP1, MEGF8, MGRN1, MKS1, MRTFB, NDST1,
NPRL3, NRP1, ODAD2, PCSK5, PITX2, PLXND1, PRDM1, RERE, TBC1D32, TBX1, VANGL2, VEGFA, ZIC3
